Gene list: abnormality of lower limb joint
Species: Homo sapiens
Database: Harmonizome dataset HPO Gene-Disease Associations
Link: http://compbio.charite.de/hpoweb/showterm?id=HP:0100491
Set type: phenotype
Association: gene-phenotype associations by mapping disease genes to disease phenotypes
Measurement: association by data aggregation

Genes (364):
ABCC9, ACAN, ACTA1, ACTB, ADAMTS2, ADGRG1, AKT1, ALDH18A1, AMER1, ANKRD11, AP3B1, AP4B1, ARID1A, ARID1B, ARNT2, ARSB, ARVCF, ARX, ATP6V0A2, ATP7A, ATR, ATRIP, ATRX, B3GALT6, B3GAT3,
BAG3, BAZ1B, BCOR, BCR, BHLHA9, BICD2, BMPR1B, BPNT2, BRAF, BRCA2, BRIP1, C12orf57, C19orf12, CA2, CANT1, CAV1, CBS, CCBE1, CCDC22, CCDC8, CCN2, CCN6, CCR6, CD96, CDC6,
CDT1, CEP152, CHD7, CHMP1A, CHRM3, CHRNG, CHST3, CHSY1, CLCN5, CLCN7, CLIP2, COL10A1, COL11A1, COL11A2, COL1A1, COL1A2, COL2A1, COL3A1, COL5A1, COL5A2, COL6A1, COL6A2, COL6A3, COL9A1, COL9A2,
COL9A3, COLEC11, COMP, COMT, CPAP, CPT2, CREBBP, CRKL, CRTAP, CTC1, CTDP1, CTNS, CUL7, CYP19A1, CYP27B1, CYP2R1, DAG1, DDR2, DHCR7, DHODH, DMPK, DPM1, DYM, DYNC2H1, DYNC2I1,
EBP, EIF2AK3, EIF4A3, ELN, ERCC1, ERCC4, ERCC6, ERCC8, ESCO2, EVC, EVC2, EXOSC3, EXT1, EXT2, EYA1, EZH2, FA2H, FANCA, FANCB, FANCC, FANCD2, FANCE, FANCF, FANCG, FANCI,
FANCL, FANCM, FBLN1, FBN1, FBN2, FERMT1, FGD1, FGF9, FGFR1, FGFR2, FGFR3, FIG4, FKBP10, FLNA, FLNB, FNBP4, FRAS1, FREM2, GALNS, GATA1, GBA2, GDF5, GJA1, GJB2, GLB1,
GLE1, GLI3, GLRA1, GLRB, GNPTAB, GNPTG, GORAB, GP1BB, GPC3, GPC4, GPC6, GPHN, GRIP1, GSC, GTF2I, GTF2IRD1, GUSB, HBB, HDAC6, HDAC8, HIRA, HLA-DRB1, HOXA11, HOXA13, HPGD,
HRAS, HSPG2, HYAL1, IDUA, IFT172, IHH, INPPL1, IRF5, IRX5, KANSL1, KAT6B, KCNJ8, KDM6A, KIAA0319L, KIF1A, KIF22, KIF5A, KIF7, KMT2D, KRAS, LIFR, LIMK1, LMNA, LMX1B, LRP4,
MAFB, MAP2K1, MAP2K2, MAPK1, MATN3, MBD5, MBTPS2, MCOLN1, MIPOL1, MKKS, MMP13, MMP14, MMP2, MPST, MYBPC1, MYH3, MYH8, NDN, NF1, NFIX, NIN, NIPBL, NKX3-2, NOD2, NOG,
NOTCH2, NSD1, NSDHL, OBSL1, OCRL, OFD1, ORC1, ORC4, ORC6, PAFAH1B1, PALB2, PCNT, PCYT1A, PEPD, PEX7, PHEX, PHF6, PHYH, PIEZO2, PIGL, PIK3R1, PIK3R2, PITX1, PLOD1, PLOD2,
POMT2, POR, PORCN, PRDM5, PSMB8, PTDSS1, PTEN, PTH1R, PUF60, PYCR1, RAB18, RAB23, RAB33B, RAB3GAP2, RAD21, RAD51C, RBBP8, RBM8A, RECQL4, REEP1, RETREG1, RFC2, RMRP, RNU4ATAC, ROR2,
RPS19, RPS6KA3, RTN2, RUNX2, RYR1, SALL1, SBDS, SCARF2, SCN9A, SEC23A, SELENON, SEMA3E, SERPINF1, SERPINH1, SETBP1, SF3B4, SH3PXD2B, SHOX, SHROOM4, SIL1, SKI, SLC26A2, SLC2A10, SLC34A3, SLC35A3,
SLC35D1, SLC52A3, SLC6A5, SLCO2A1, SLCO5A1, SLX4, SMAD3, SMAD4, SMARCA4, SMARCAL1, SMARCB1, SMARCE1, SMC1A, SMC3, SMOC1, SNRPN, SOX11, SOX9, SPART, SPG11, SRD5A3, STUB1, SULF1, TBC1D7, TBL2,
TBX1, TBX15, TBX2, TBX4, TCTN3, TGFB1, THRA, TNFRSF1A, TNFSF11, TNNI2, TNNT3, TNXB, TPM2, TPM3, TRAPPC11, TRAPPC2, TRIP11, TRPS1, TRPV4, UBE3B, UFD1, UMPS, VDR, VIPAS39, VPS13B,
VPS33B, WASHC5, WDR19, WNK1, WNT5A, WNT7A, XYLT1, YWHAE, ZBTB20, ZC4H2, ZFYVE27, ZMPSTE24, ZNF469, ZNF592
